Organism: Homo sapiens
Source: Enrichr library Virus-Host PPI P-HIPSTer 2020
Set type: human proteins that interact, or are predicted to interact, with a virus or viral protein
Resource: http://phipster.org/

Genes (32):
ATAD2, ATAD3A, FIGNL1, PSMC3, BRCA1, PSMC6, STAT1, KATNAL1, TERF1, YWHAH, RAD23B, YME1L1, UBC, YWHAG, VCP, PSMC4, ATM, TERF2, KATNA1, YWHAZ, YWHAB, TAP2, SPG7, TK1, GRB2,
PSMC1, YWHAE, YWHAQ, SFN, ILK, FN1, SRC

Gene set: Human rhinovirus B70 2C (P2-C)
